Set: leading
Species: Homo sapiens
Database: Harmonizome dataset GeneRIF Biological Term Annotations
Set type: biological term
Association: gene-biological term associations from literature-supported statements describing functions of genes
Measurement: association by literature curation

Genes (1773):
SIRT1, SDC4, GPI, POLDIP2, EIF5A, CHEK1, MAP2K3, DDB1, ANGPT2, LGALS1, LAMC2, GZMM, CD200R1, BIK, BEST1, IKZF1, ADM, CCNE1, HIF1A, CDH5, KAT2A, PTPN23, ADRM1, CEBPB, CXCR4,
AGER, ACVR1, SRA1, TGFBR2, STX5, AICDA, DEFA1, CAMP, TNFSF10, TP63, FOXP3, IGF2R, SLC9A6, CD14, PTGS2, CD40, UQCRQ, FASLG, AIM2, FYN, SERPINC1, HOTAIR, TLR3, LRP5, MIRLET7A1,
KEL, UHRF1, IRS1, DCN, KCNJ6, LMBR1L, GPD2, BRD4, CASR, COL4A5, ITM2B, AAGAB, ABCC1, BCL2, PAK2, ORAI1, BMP2, XRCC5, CPB1, DUT, U2AF1, CD36, HDAC9, PPP1R14A, HSD17B4,
STAT6, SIL1, NOX4, DNMT3B, MYH11, MITF, AKT1, CTDSP1, ACKR3, TRIM28, CBS, PML, SFN, PLAUR, MLH1, FOXG1, WNT7A, ZBTB16, PRDM1, OPA1, FOXM1, FCRL3, TRPC3, GDF15, DSG2,
GPIHBP1, ATP7B, HMOX1, CSF3, CRABP2, PPARD, SLC4A2, GP6, MTTP, MIR181B1, LEP, ABL1, HSPD1, PPP2CA, CD209, CFH, CXCR6, NR1I2, AGTR1, CLDN1, TSC22D3, CLTC, PRKD1, CDKN2A, LPIN1,
NFATC1, BMF, HBA2, ACTR2, ECE1, FTO, MIR99A, ACTN3, PRLR, ROCK1, RHO, TRAF3, RUNX1T1, KCNN3, MAPT, ELMO1, G6PC3, TBXAS1, FUS, UTS2B, CLSPN, BAIAP2, TBX20, CD3G, CHUK,
UNC119, NCOR2, NACC1, ACVR2B, ZAP70, CGB5, CCND1, GPX3, CYB5A, TMPRSS6, ZEB1, MYBPC3, CDK5, ELAVL1, NOC2L, CTTN, HSD11B1, POLR1G, SPHK1, ABCG8, FOXO4, SNAI2, CYP2B6, DAO, HSP90AB1,
MERTK, SPINK5, DEFA5, CTNNB1, ITGB1, CRBN, KHK, IFNA5, ATXN10, RIGI, IL20, FGFR1, MRPL44, COL3A1, TNNI3, ELANE, NDRG1, CDC25C, BCL2L1, BMP4, KDM1A, MELTF, CLDN11, PRDM2, VPS13B,
HPX, FES, ODAM, MIR125B1, VAV2, H2AZ1, ELN, PLG, RET, PRKN, CYP27B1, HSP90AA1, CUEDC2, ALOX15, KRT14, PRDX4, AMH, TFRC, DNM2, DMD, MATN3, COQ9, CAMK2D, CHD7, AQP4,
PLA2G10, SLC29A1, HSPBP1, DHCR24, P2RX4, IGF2, RELA, PRKACA, HLA-B, GULP1, PITX3, PTP4A3, SRSF9, SEMA3F, IL22, CDK4, BCL2A1, PXN, ID2, P2RY12, FTMT, A2M, MYB, APOA4, TSC2,
LRIG1, GSK3B, C3, ASIC1, TLR4, GLI1, UBTF, FANCI, HAS2, SLC40A1, APOC4, ATF2, LOX, CCL20, KISS1R, FXYD5, NOS3, SOCS5, TACR2, GZMK, PDGFRB, CDKN1B, ABCB1, PIK3R2, STAT3,
CRHR1, IFIT3, MED12, NFKBIA, MAP3K7, MIR29C, TPT1, KLF5, IFNAR1, FOXO1, HIPK2, SPEN, PDX1, TECTA, SYK, KAT6A, DUSP6, ABO, THBS1, ARRDC3, MEIS1, EP300, TRA2B, DIAPH3, CHMP2B,
GREM1, TPP1, BAALC, ALOXE3, PAG1, BUB1, HNF4A, SHC1, E2F2, APOE, CHRM5, OPRL1, ORC1, GCG, TCN2, MIR378A, MIR200B, APLNR, GNAI3, ASCC1, EIF2A, CHRM3, ALDH1A1, TRPM6, TBXA2R,
EOMES, UBR5, EPCAM, POMP, TRPM7, MIR22, PLA2G6, SORBS3, SIAH2, TLR8, IFNA8, P2RY1, TNFSF18, MAPK14, UMOD, HSPA1A, DDR1, CRIPTO, SPP1, ATR, FANCL, KCNA3, CAPN3, RANGRF, GJB3,
SSTR3, TEX101, CARD11, DUOX1, PRKCG, WAS, GSTP1, NUTM1, MTDH, SLC29A2, MSMB, MC5R, RAPGEF1, ILK, JAK2, EGLN1, TP53BP1, EGFR, TPO, DRD2, CXCL16, CRHR2, PLAU, MIR199A1, SCG2,
MDM2, ZYX, CELF1, MAPKAPK2, E2F1, IGF2BP3, MIR9-1, IL36G, CD63, BNIP3, HSF4, MPL, CRP, FGD4, CPB2, KLK7, CCL5, CCNB1, NCF1, TREX1, RAB39B, PDGFB, IFNG, DEFB4A, CD24,
PARP1, PRKCH, YWHAE, INSIG2, TSHR, BCHE, RHD, KMT2A, LIMK2, TRPS1, FAM20C, THRB, PAK1, JUN, TRIP13, TJP1, IAPP, MYC, KLF8, CTSK, PRKAA1, XIAP, MIR152, MIR30D, CXCL10,
TFAP2C, MIR185, GHR, CCN6, MIR150, MIR30E, SLC1A1, SACS, FLT1, PTPN1, MARK2, CDKN2B, TACSTD2, EGF, TGM2, FH, GAD2, G6PC2, HLA-DRB1, CCR7, BECN1, NDUFS4, TNFSF14, PYCARD, FGA,
IGF1R, TCF7L1, PSMD14, MPO, ALK, PEBP1, INSIG1, ETV1, PATJ, FCER2, CREBBP, NOD2, CDC42BPB, SLC2A4, PIN1, CTLA4, LOXL1, CYTIP, IFNA13, MAX, CKAP4, IFNA1, EVL, ATP1A1, CYP4F2,
ICAM1, PIGM, GRK7, IL4, SCNN1B, VRK2, SLC4A1, ABI1, CALR, SRC, ACTR3, CCDC88A, PAK4, CDK7, B3GNT6, MAZ, DOK1, IFNA2, RIPK3, SLC2A9, AR, SCNN1A, PLCG1, TARS1, RBX1,
MIR497, WNT3, SNAI1, TEAD1, ERBB4, GATA4, KCNN4, CD55, AGAP2, RPGR, NPHP3, RAD51, GRB2, FLT3, BGLAP, RUNX1, F13A1, FCGR3B, SLC2A1, ARHGEF1, TLR5, PDE3A, PRKAR1A, SMN1, CDC25A,
LY96, MYH7, BCL3, CAST, FGFR2, SELPLG, PRKCA, KITLG, AIFM3, MTRFR, IL4R, NPHS1, TLR9, ATM, NR3C1, BRCA1, NR0B1, SDHA, RFC1, AKR1B1, JAM3, LTBR, YWHAZ, IVL, RECQL4,
GPR39, GAN, TARDBP, AKT2, SLCO1B1, FCGRT, PRKCE, RPE65, ARHGAP21, IL36A, FCER1A, ACVR2A, CDH2, DDC, ABCB4, SOCS1, RRM2, CMKLR1, NET1, MIR132, SLC28A2, CD4, RALGAPB, NLRP3, GJC2,
SNRNP70, CYBA, TOP2A, DAXX, TRPV1, MET, CCL22, TNF, ACKR1, SGCE, VASP, ERCC4, CASP9, TSC1, VHL, PPM1F, NEWENTRY, DCBLD2, XPC, TAC3, PRKCI, MAPK12, HSD17B10, AURKB, MTRR,
POLH, CLU, RCHY1, ROR2, SS18, SCD, TPPP, HOXD10, CX3CR1, PANX1, TTR, TIMD4, CD74, KIT, KCNH1, EBAG9, BCL7B, SNCAIP, GRIN2B, SHH, CYP17A1, TRAF2, PDPN, TULP1, CDKAL1,
ITGA5, AIMP1, SMC1A, WASF2, SLC6A2, CASK, GLTP, CTSL, IYD, MVP, HDAC4, PRF1, USP26, TAGLN3, ITGA4, SERPINE1, DNASE1, NFE2L2, P2RY11, SPPL3, SH3BP2, TAF1, SDHD, MIR221, PMP22,
TMPRSS2, BST2, GAB1, SCN5A, PDGFC, ABCC6, TERF2IP, ATG5, APOBEC3B, DIAPH1, S100B, PCSK9, MME, BID, RHBDF1, PTP4A1, RCAN1, MAPK7, ITGA2B, PTK2B, IL23A, B2M, LAMA3, SRR, CDT1,
CALM1, IGF1, NCBP2, RAC3, MUSK, BRAF, ROS1, PTPN22, VEGFA, PTK2, EIF3E, PROC, WT1, MYCN, STIM1, XAGE1B, F8, FGF1, FSHB, MAP2K1, CASP3, C5, BDKRB2, FGF23, GNAI1,
NCKAP1L, NARF, RPS6KB1, IRF3, ADAM10, AKR1C3, THEM4, CDC25B, CAV3, MIR367, KRT23, SDHB, RARRES2, ATF4, F12, KCNV2, SERPING1, FN1, MC3R, RAE1, HPGD, NHEJ1, IFNA4, MBL2, ADRB2,
EIF2AK3, DISC1, ETV6, OLFM1, SMPD2, AQP2, TBX21, CXCL8, LDLR, DRD4, CLEC4E, ITGB3BP, CP, PGR, OPTN, MIR215, IGFALS, PHOX2A, RB1, BDNF, MAP2K2, AQP5, MT-ND4, MIR506, LTB4R2,
MSH6, NCF1C, ITGB4, CXCL12, GATA6, DIABLO, WNT1, SH2B1, NCKIPSD, HPRT1, GRK5, TIMP1, IL15, TNFAIP3, NOLC1, PTGER2, ITGA9, TRIP4, SLC9A3, SOX2, TOLLIP, E2F4, HTT, TSGA10, LATS1,
BAG6, TGFB2, RAD18, GHRL, HFE, HLA-DQB1, HDAC10, EZR, PROM2, WASF1, RARB, TNFRSF10B, NEU1, SLC9A1, FANCD2, TM4SF5, VCP, COPS5, SP1, ZHX1, S100A8, VAV1, FURIN, ANGPTL2, FGG,
IL6ST, LPAR1, CASP2, SOX9, OPRM1, NHLRC1, IL24, BLNK, CFLAR, ITGA3, MMP11, S1PR1, CACNA1A, ABCG2, NRL, PTH1R, LAMP2, INPP5D, MIR195, PTHLH, CA7, SUFU, POU5F1, NOXO1, IKBKG,
TUB, CDK9, ADAM17, POLG, MTFMT, PDHX, SOD1, NOX5, CDKN1A, HRAS, ENG, NUMBL, CLEC3A, EGLN2, KPNA2, EWSR1, DIAPH2, LMNA, RICTOR, FOXC2, NRIP1, IL7, AZF1, MIR584, ITGB2,
NOX1, SLC8A1, GAPDH, ADIPOQ, MEST, F9, NUAK1, FAM168A, WASF3, ATAT1, SCN1A, CCNA2, AHR, MVK, CXCL1, F2, KRT1, TERT, RORA, KDR, NRF1, SMAD4, LEF1, NCOA2, AGGF1,
CAPN1, HGF, PKP3, PRSS50, PARD3, KLRK1, SLC2A3, MIF, CAMKK2, NKX2-1, AHSP, RERG, TIFA, CD200, ANXA2, LCN1, MRC1, EDN1, PITX2, CRB2, G0S2, CHEK2, GJB1, PIK3CA, CEP131,
ZBTB7A, KIR2DS2, INPPL1, FLOT2, SFTPC, GATA2, APPL1, GORASP2, DUSP3, MMP3, TK2, TYK2, DUSP1, PTPRA, GRIN1, SOX5, PDPK1, ERBB2, AURKA, S100A10, MCOLN1, DMP1, MMP2, FDFT1, CD274,
ATP2B4, PBK, IL32, SELE, SRSF6, CYP2E1, F5, IL6, BIRC5, KCNJ2, GMDS, TGFBR1, IL13, CRYAA, NPM1, APOC1, KISS1, SOX4, UBE2C, MIR205, ADGRE2, COMT, MID1, ATN1, NOTCH3,
SIX2, HBA1, HLA-E, TPMT, BSG, TRIB2, TFAP2A, SIX6, LAMTOR2, MYBL2, LMO1, ZNF703, GOLPH3, DNMT1, SSB, NUMB, ETS1, SERPINF2, CD151, NANOG, ITGA2, ASF1A, PMAIP1, GIT1, FLNA,
SLC25A4, ANK1, LILRB2, ARRB2, FNBP1, SDC1, SEMA3A, SPG7, WNT5A, ISCU, MTOR, INHBA, TACR3, PTGER4, HDAC1, MIR146A, TRB, HLA-A, XRCC6, FLNB, ERP29, MTA1, PRKAG1, MAPK1, F3,
FOSL1, DAB2IP, VOPP1, COL9A2, NR4A1, FZR1, USP14, MECP2, BAK1, FRS2, EPB41L3, IL10, PRPS1, IL1B, BMI1, BIN1, ADGRE5, ALAS2, SMN2, HSPB1, EGR1, CD81, PLCG2, PSEN1, IGFBP7,
RAN, IDH1, NTRK2, KCNH2, BCAR1, MAP3K5, CST3, IKBKE, ESR1, HOMEZ, SNAPIN, LCK, CCNH, MMP9, ITGB6, LRAT, COL7A1, TP73, CDKN2AIP, LGALS3, CDC6, MMP7, DEFB1, DNM1L, TXNIP,
LHX4, PRKCB, ANXA6, KRIT1, STING1, PAX8, F2RL2, GJB2, TNC, MIR939, EGR3, RGL2, CD58, MUC5AC, APOH, CNTF, LARP7, RS1, SLC28A1, SPHKAP, ALKBH8, APOC2, AHSA1, MC4R, KLK1,
MEFV, IL11, BSCL2, RUNX2, ZFTA, FCN2, SERPINA1, ITGB5, ABCC8, GZMH, STUB1, AHSG, CFI, SASH1, FHIT, CYP2C8, MYL2, NISCH, ABCA12, STAG2, VPS4A, PIM1, MIR193B, PTPRC, NOTCH1,
JAK1, AKR1B10, FPR1, RPS6KA3, HCAR2, PHOX2B, TRAF3IP3, RHOA, DMBT1, CCR5, GPX4, NEU3, FGF8, CASP6, EIF2AK2, EPAS1, GRHL3, TLN1, CNR1, RAC1, SMARCA2, TLR2, TRPM8, APOBEC1, GPLD1,
IL36B, PAH, UTP3, SRD5A2, EPB41, CAT, KPNB1, IGFBP1, PTS, CRK, MYOT, LIAS, LCP2, TSTD1, ELK1, KIF14, CYBB, TNFSF13, IDO1, NGB, MIR142, PROKR1, SERPINB2, BRPF1, SNCA,
ARF6, MAVS, CD2, PTPN11, GNAS, MIR21, CEACAM1, PRNP, PPARGC1A, PELP1, MAP3K8, CORO1B, GPC6, CYP7A1, CR1, TSPY1, SLC28A3, SLCO1B3, CCL19, CRKL, FOXO3, FBXL20, HMGA1, ARSA, ADORA3,
MAF, NFKB1, SIGLEC9, CCN2, MAPK8, EPHA5, CASP8, PRKAA2, PREX1, ABHD5, FADD, EPHA2, SPARC, CCR8, F2RL3, CDC42, KEAP1, ACE2, SLU7, CD247, BRMS1, CCL2, APLP2, MEF2C, CLEC7A,
NOS2, CD5, MAP3K3, HTRA2, CCND2, CTCFL, PIK3CG, GSTM1, AGT, POSTN, CFTR, STAT1, CD86, MAPK3, ACVR1C, TCTN2, SLC22A1, RMRP, MAP2K4, RACGAP1, TCF12, AVP, HOXA9, CYSLTR1, KRT8,
XPO1, PKN1, EZH2, VWF, RPS6KA5, ARG2, HBEGF, CXCR2, CCKAR, CD80, ATXN7L3, DNAJB6, LAMB3, FARS2, MAP3K14, AIFM1, IRAK1, MIR155, MECOM, SPINT2, CD40LG, PECAM1, F11, SAMHD1, APC,
PLK1, MIR200A, GNAQ, CDK2, IFNB1, BAX, PRL, CRYGD, SMC3, LHCGR, ACTN1, KCNQ2, IFNA10, TRPC1, CSK, PON1, MST1, MIR29B1, LPA, MT1X, MATR3, CYP11B2, LTA, UNC13D, CCL18,
RBBP8, HSPA9, GRK1, CTSG, VEGFD, PHACTR1, CYTH1, HSPA4, ARX, NEBL, CUL3, PRKDC, CYLD, EPM2A, IFIH1, MMP1, PRDX1, SMAD7, NR1H3, ESRRG, ASIP, PIM2, KLF9, HSF1, CCM2,
TRPM2, LRRK2, WIF1, CXCR1, MIRLET7A3, RAB27A, ITGAL, GH1, HMGA2, EREG, MMP12, DKK1, FOXN3, TAT, SLC6A4, FPR2, ANGPT1, EXO1, MYD88, CDK6, GDF9, CDH3, GP1BA, MAP3K1, MIR10B,
PKD1, TRG, DHH, CAV1, BBC3, DOK3, DDIT3, BCL2L11, FOXL2, APBB1, BMPR1A, CHRNA7, CYP19A1, CDH1, ADORA2A, NOTCH2, GRN, GNLY, ITGA7, PTEN, CDC7, POU1F1, MIR495, STK11, RAPH1,
MAOA, MSR1, HDAC2, APP, SKIL, S1PR2, BTRC, EDNRB, NONO, NRP2, THOC1, IRF1, MCL1, FOS, LIN9, RASA1, ALOX12B, HMGB2, ABCC11, IQGAP1, CLDN16, PRKCD, RCOR1, ETFB, CCL1,
SBDS, TNFSF11, PGK1, PLD2, BCR, CCN3, MADCAM1, CAV2, CLEC10A, NF2, NOG, CSPG4, CYP21A2, H2AX, INHA, SREBF1, ABCG5, DOCK1, DPP4, SELL, EXT1, SOCS3, RYR1, TRPV4, IL1RN,
MSH2, FANCM, CC2D1A, FZD4, ZNF350, SETD1A, SERPINB5, CSF1R, RAF1, ERBB3, PPARGC1B, IFNA21, RELN, GAST, ITGB3, SLC5A1, PDE5A, NHERF1, CHI3L1, ZBP1, LCAT, LIF, TSPO, ATOH1, PTCH1,
LPL, DIXDC1, VKORC1, PDE4A, CTSD, CRYAB, IRF5, SLC11A2, ZNF365, CCND3, KRT10, FLI1, DDX5, IL7R, ACE, PIK3R1, SCN4A, EDNRA, TACO1, MIR107, TIAM1, SMPD1, NCAM1, DTL, IRAK4,
TG, DIO2, PF4, BUB3, TWIST1, RYR2, IL18, PLN, EMD, PLK3, ATP7A, HSPA5, DGKZ, MTHFR, CEBPA, MICAL1, NQO1, FAS, VEGFC, GRK2, NFE2, CDKN2C, S100A9, SGK1, ITGAV,
ETV4, TOP1, MIR7-1, F2RL1, APOB, TMBIM6, GRM5, FGF2, MIR302A, TYMP, GDNF, CRYBB2, SELP, APOC3, TJP2, INS, FCGR2B, KCNE1, MT-ND6, FLT4, IER3, NFATC2, ATXN2, ARHGEF2, TLR1,
NPPB, MIR148B, XRCC1, C9orf72, VCAM1, REST, RGS3, KCNK2, TCF7L2, ESR2, GJA1, TP53, HLA-G, DHFR, AREG, SDCBP, NOD1, SRP14, APEX1, IL21, POMC, NAMPT, ANG, HBB, FCGR3A,
NTS, BCL6, CXCL11, VDR, CFL1, GADD45B, ID1, ACLY, PLOD2, MYO6, HCCS, EGLN3, ACADSB, GATA3, PPARG, CCR6, BCAR3, OAZ1, GSTA4, SMARCD2, GSK3A, KRT12, POLR2A, ACTA2, COL6A1,
PRKAB1, ADAMTS13, TRD, AQP3, ZNF143, ABCA1, FZD7, SKI, RGS2, WRN, DAB2, SLC2A5, MIR1-1, CREB1, CDKL2, TF, VCL, IL17A, RPA1, P2RY2, MIR106A, IFNA14, CCKBR, DDB2, TBX1,
DNMT3A, QDPR, BCL11A, DGKB, PLTP, HAMP, PPP3CA, SKP2, RAB9A, PRKAG2, PTPA, ASPM, MMP14, MC1R, DLAT, SRF, ARHGDIB, GZMB, ADAM12, RIPK1, SLC26A4, PROM1, PNPLA6, TBK1, EIF2AK4,
IL17F, USP22, GLI3, HCFC1, CXCL5, CRH, FCGR2A, MED25, MKRN1, CCL21, SMAD3, SENP1, F2R, CFP, MIR194-1, NOS1, CRY2, GFAP, COL10A1, GCM1, CXCL9, MIR125B2, CDK1, TIMP2, CD28,
CADM1, GLA, MUC1, HMGB1, VIP, KLF4, CALCA, NRXN3, TNFRSF25, CCL7, TNFRSF1A, NF1, PLA2G2A, MYH9, IFNL3, FRMD7, YY1, NUCLEOLIN, TRIM33, TKTL1, ZNF444, RTKN, HDAC6, ANXA4, ESPL1,
STARD3NL, PTTG1, LRP1, PDGFRA, JAK3, IFNA7, DUOX2, NOL3, UROS, SSX2, ARHGAP1, MEN1, ERG, PHPT1, RYR3, CARTPT, RALB, GABPB1, HRH1, CYP2C9, CBL, FGFR3, TGFBI, LDB1, OPRK1,
TINF2, CYCS, KCNQ1, CXCR3, MNAT1, FOXP2, CGA, BRCA2, GUCA1A, ECT2, BAD, NEDD4, TNFRSF14, XPA, ALX4, S100A4, SNRPN, SLC19A1, NRAS, FGF10, ITGAM, GRM4, NUP210, IKBKB, MT-TH,
CASP8AP2, MST1R, MFN1, TRAPPC2, MIR425, GAD1, MICB, ZBTB3, TGFB1, RBL2, SFRP1, ATRX, CTNNBIP1, MICA, MIR133B, ABCD1, SOD2, G6PD, CSNK1A1, KDM4A, MGP, H3-3A, TSPYL2, CD44, LAG3,
BORA, ARHGAP35, SAR1A, E2F6, ALS2, MAP3K20, SQSTM1, CORO1A, TGM1, CCN1, DNM1, DSP, CNR2, PIEZO1, PROS1, HIPK3, PFN1, PRKCQ, LYN, PTGES, NR3C2, ELOVL6, SNX27, PLCB1, IFNA17,
MT-ND1, NEFL, IFNA6, TNFSF13B, PRKCZ, MMP13, F10, LIPG, RELB, SELENON, TRAF6, GATA1, MIR184, NBN, MAP2K6, GAB2, RAC2, FGF9, OFD1, BDKRB1, MAD2L1, PLAT, LILRB1
